Gene set: Pericyte (id:492)
Species: Homo sapiens
Database: Enrichr library HuBMAP ASCT plus B augmented w RNAseq Coexpression
Set type: marker genes of a cell type
Resource: https://hubmapconsortium.github.io/ccf-asct-reporter/

Genes (102):
- SEMA6D (semaphorin 6D)
- C7 (complement C7)
- ADGRF5 (adhesion G protein-coupled receptor F5)
- DCN (decorin)
- SLC6A1 (solute carrier family 6 member 1)
- ADH1B (alcohol dehydrogenase 1B (class I), beta polypeptide)
- MASP1 (MBL associated serine protease 1)
- DDR2 (discoidin domain receptor tyrosine kinase 2)
- FZD4 (frizzled class receptor 4)
- PCDH18 (protocadherin 18)
- SULF1 (sulfatase 1)
- EDNRB (endothelin receptor type B)
- PDGFRA (platelet derived growth factor receptor alpha)
- KCNT2 (potassium sodium-activated channel subfamily T member 2)
- ANK2 (ankyrin 2)
- ISLR (immunoglobulin superfamily containing leucine rich repeat)
- PDLIM3 (PDZ and LIM domain 3)
- FHL5 (four and a half LIM domains 5)
- GALNT15 (polypeptide N-acetylgalactosaminyltransferase 15)
- LAMA4 (laminin subunit alpha 4)
- ADGRL4 (adhesion G protein-coupled receptor L4)
- TMEM100 (transmembrane protein 100)
- C1S (complement C1s)
- ABCC9 (ATP binding cassette subfamily C member 9)
- RNF180 (ring finger protein 180)
- EDNRA (endothelin receptor type A)
- ANGPTL1 (angiopoietin like 1)
- C1QTNF5 (C1q and TNF related 5)
- JAM2 (junctional adhesion molecule 2)
- DAAM2 (dishevelled associated activator of morphogenesis 2)
- ITGA8 (integrin subunit alpha 8)
- FRZB (frizzled related protein)
- PTH1R (parathyroid hormone 1 receptor)
- COL3A1 (collagen type III alpha 1 chain)
- DMD (dystrophin)
- AQP1 (aquaporin 1 (Colton blood group))
- RAPGEF4 (Rap guanine nucleotide exchange factor 4)
- GUCY1A2 (guanylate cyclase 1 soluble subunit alpha 2)
- RASL12 (RAS like family 12)
- CRYAB (crystallin alpha B)
- PREX2 (phosphatidylinositol-3,4,5-trisphosphate dependent Rac exchange factor 2)
- ANGPTL2 (angiopoietin like 2)
- ZNF423 (zinc finger protein 423)
- ABCA8 (ATP binding cassette subfamily A member 8)
- CACNA2D1 (calcium voltage-gated channel auxiliary subunit alpha2delta 1)
- TMEM47 (transmembrane protein 47)
- SORBS1 (sorbin and SH3 domain containing 1)
- ENPEP (glutamyl aminopeptidase)
- MPDZ (multiple PDZ domain crumbs cell polarity complex component)
- FMOD (fibromodulin)
- KCNJ8 (potassium inwardly rectifying channel subfamily J member 8)
- PAMR1 (peptidase domain containing associated with muscle regeneration 1)
- LUM (lumican)
- CLEC14A (C-type lectin domain containing 14A)
- APLNR (apelin receptor)
- PRRX1 (paired related homeobox 1)
- DPT (dermatopontin)
- PTPRB (protein tyrosine phosphatase receptor type B)
- LIFR (LIF receptor subunit alpha)
- RGN (regucalcin)
- BGN (biglycan)
- SMOC2 (SPARC related modular calcium binding 2)
- RUNX1T1 (RUNX1 partner transcriptional co-repressor 1)
- CDH11 (cadherin 11)
- FBXL7 (F-box and leucine rich repeat protein 7)
- ELN (elastin)
- GFRA1 (GDNF family receptor alpha 1)
- NFASC (neurofascin)
- ITIH5 (inter-alpha-trypsin inhibitor heavy chain 5)
- DLC1 (DLC1 Rho GTPase activating protein)
- FAM162B (family with sequence similarity 162 member B)
- SYNPO2 (synaptopodin 2)
- FIBIN (fin bud initiation factor homolog)
- LMOD1 (leiomodin 1)
- ADAMTS9 (ADAM metallopeptidase with thrombospondin type 1 motif 9)
- SGCD (sarcoglycan delta)
- PRKG1 (protein kinase cGMP-dependent 1)
- TEK (TEK receptor tyrosine kinase)
- SPARCL1 (SPARC like 1)
- PODN (podocan)
- PDZRN3 (PDZ domain containing ring finger 3)
- ASPN (asporin)
- VSTM4 (V-set and transmembrane domain containing 4)
- ECM2 (extracellular matrix protein 2)
- FAM13C (family with sequence similarity 13 member C)
- SLIT3 (slit guidance ligand 3)
- IGFBP5 (insulin like growth factor binding protein 5)
- KALRN (kalirin RhoGEF kinase)
- HSPB6 (heat shock protein family B (small) member 6)
- PDE1A (phosphodiesterase 1A)
- MFAP4 (microfibril associated protein 4)
- LAMA2 (laminin subunit alpha 2)
- RGS5 (regulator of G protein signaling 5)
- SVEP1 (sushi, von Willebrand factor type A, EGF and pentraxin domain containing 1)
- PRELP (proline and arginine rich end leucine rich repeat protein)
- COL1A2 (collagen type I alpha 2 chain)
- RCAN2 (regulator of calcineurin 2)
- COL14A1 (collagen type XIV alpha 1 chain)
- CXCL12 (C-X-C motif chemokine ligand 12)
- KDR (kinase insert domain receptor)
- RBMS3 (RNA binding motif single stranded interacting protein 3)
- LDB2 (LIM domain binding 2)
